GO term: calcium ion export across plasma membrane
Species: Canis lupus familiaris
Database: Gene Ontology annotations
Description: The directed movement of calcium ions from inside of a cell, across the plasma membrane and into the extracellular region.
Identifier: GO:1990034
Synonyms: calcium ion efflux from cell; calcium ion export from cell
Parent terms: is a calcium ion transmembrane transport; is a export across plasma membrane
Aspect: biological process
Evidence codes: IBA biological aspect of ancestor; IEA electronic annotation

Genes annotated directly (4):
- SLC35G1 (solute carrier family 35 member G1): involved in, IBA; IEA
- SLC24A4 (solute carrier family 24 member 4): involved in, IEA
- ATP2B3 (ATPase plasma membrane Ca2+ transporting 3): involved in, IEA
- SLC8A3 (solute carrier family 8 member A3): involved in, IBA
